negative regulation of heart rate involved in baroreceptor response to increased systemic arterial blood pressure
Mus musculus, Gene Ontology annotations

Any process that stops, prevents, or reduces the frequency, rate or extent of heart contraction as a result of the baroreceptor response to increased blood pressure.

Identifier: GO:0001985
Synonyms: down regulation of heart contraction rate in baroreceptor response to increased blood pressure; down-regulation of heart contraction rate in baroreceptor response to increased blood pressure; downregulation of heart contraction rate in baroreceptor response to increased blood pressure; negative control of heart contraction rate in baroreceptor response to increased blood pressure; negative regulation of heart contraction rate in baroreceptor response to increased blood pressure
Parent terms: is a negative regulation of heart rate; part of baroreceptor response to increased systemic arterial blood pressure
Aspect: biological process
Evidence codes: IMP mutant phenotype

Genes annotated directly (1):
- Adra1a (adrenergic receptor, alpha 1a): acts upstream of or within, IMP PMID:12093905
